Organism: Homo sapiens
Source: miEAA, NPInter mature

microRNAs (1):
- hsa-miR-106a-3p

microRNA set: RP11-219G10.3
